Fazio-Londe disease
Rattus norvegicus, Rat Genome Database disease ontology annotations

A progressive bulbar palsy that is characterized by motor, sensory and cranial neuronopathy and that has material basis in homozygous mutation in the C20ORF54 gene on chromosome 20p13.

Identifier: DOID:0080632
Synonyms: childhood progressive bulbar palsy; Fazio Londe syndrome; progressive bulbar palsy of childhood; riboflavin transporter deficiency neuronopathy
Parent terms: is a autosomal recessive disease; is a progressive bulbar palsy
Evidence codes: ISO sequence orthology

Genes annotated directly (1):
- Slc52a3 (solute carrier family 52 member 3): ISO from OMIM; ISO from ClinVar PMID:20206331
